RPLL
Escherichia coli K-12, Enrichr library PPI Hub Proteins

Set type: proteins that physically interact with the named protein or belong to its complex
Resource: http://amp.pharm.mssm.edu/X2K

Genes (158):
dnaG, rarA, rpoH, dnaQ, HYDA2, prfB, hscB, tcyJ, nfi, argF, mukB, metF, murG, hfq, PSEG, pssA, ulaR, holD, nusG, cspA, fldA, dnaA, rsgA, hsdR, truD,
srmB, hemA, rsmH, PYCA, znuC, holE, tmk, glmM, lpxA, rlmN, yfhM, clpX, ftsH, rpoC, ybaK, rho, helD, trhO, hslU, ilvB, topB, purD, lpxD, yccU, pyrH,
clpA, prs, nikR, pth, ybjX, hybC, uvrY, narJ, murC, lolA, rpsU, yqgF, cspB, CFBPC, rlhA, dnaB, GMHA1, trmA, cdd, glmS, rnpA, TUF, bluF, kbaY,
tusA, aroA, selB, abpB, GLTX2, hrpB, hsdM, rplW, infC, hda, cbpA, uspG, crp, obgE, rne, murA, rpoD, fabY, RRC, tgt, purE, uvrD, moaD, holC, ispH,
ybcJ, purC, gluQ, glcD, ribB, ftsA, ybaZ, spoT, grpE, clpP, OORB, hslV, tig, ligA, nrdR, holA, dnaX, hscA, rpoN, cspG, leuS, ppiC, tsaD, rpiB, coaD,
rplJ, der, queC, ybeZ, yfbM, murI, mlaF, tsaE, kdsA, rpoZ, ravA, kdsB, parC, usg, rluC, polA, surA, dnaE, nuoI, map, rsfS, ispA, ssb, rimO, rpoB,
rpoA, plsB, ACPP2, waaA, secA, THYX, CHUD, fucU, ydjI
